GO term: HLH domain binding
Species: Mus musculus
Database: Gene Ontology annotations
Description: Binding to a Helix Loop Helix domain, a domain of 40-50 residues that occurs in specific DNA-binding proteins that act as transcription factors. The domain is formed of two amphipathic helices joined by a variable length linker region that can form a loop and it mediates protein dimerization.
Identifier: GO:0043398
Parent terms: is a protein domain specific binding
Aspect: molecular function
Evidence codes: IDA direct assay; IEA electronic annotation; IPI physical interaction; ISO sequence orthology

Genes annotated directly (4):
- Pkd2 (polycystin 2, transient receptor potential cation channel): enables, IEA; ISO
- Sirt1 (sirtuin 1): enables, IEA; ISO
- Hes1 (hes family bHLH transcription factor 1): enables, IDA (has input Id2) PMID:17681138
- Ube2i (ubiquitin-conjugating enzyme E2I): enables, IPI with UniProtKB:P15923-1 PMID:9409784; IPI with UniProtKB:P15923-2 PMID:9409784
